Organism: Homo sapiens
Source: Rat Genome Database disease ontology annotations
Evidence codes: IAGP association of genotype and phenotype

Genes annotated directly (1):
- DNM1 (dynamin 1): IAGP from ClinVar; IAGP from OMIM; IAGP from ClinVar PMID:25741868

Disease: developmental and epileptic encephalopathy 31B
A developmental and epileptic encephalopathy characterized by early-onset epilepsy, generalized muscular hypotonia, visual impairment, and severe neurodevelopmental delay that has material basis in homozygous mutation in the DNM1 gene on chromosome 9q34.
Identifier: DOID:0070376
Synonyms: DEE31B; developmental and epileptic encephalopathy 31B, autosomal recessive
Parent terms: is a autosomal recessive disease; is a developmental and epileptic encephalopathy
